Kinase: CHK1 (checkpoint kinase 1)
Species: Homo sapiens
Database: KEA3, The Kinase Library library
Content: substrates predicted from peptide-array kinase motifs

Predicted substrates (741):
MGLL, MED1, PPP1R13L, ARHGEF26, ERBIN, DOK1, RBBP6, IKZF3, FRYL, SHC1, TP53I11, RIPOR2, CIBAR1, INPP5D, TJP3, MICAL3, SAMHD1, ARHGEF18, PPP2R5A, BRPF3, TTN, AGAP2, NTAN1, STIM2, CHD1,
WWC1, HECW2, DCP1A, JAKMIP3, ASAP3, TFAP2A, LMNA, FCHO2, HDAC7, TBK1, MYBPC3, PCYOX1, TRIP10, MRTFA, FAM110A, SMPD4, LOXL2, EPS8, MADD, WWC2, ARAP1, CD22, TNIK, CDKN1B, DCPH1,
SYTL2, CEP57, IQGAP2, FOXA3, VPS9D1, ILDR1, HOXB6, SACS, DCLRE1A, R3HDM1, SLC39A11, PTPN22, ZFYVE9, GGA3, CTNND2, EPS8L2, SFT2D2, SRSF7, SFT2D1, THOC2, TTC4, UBR4, MYO18A, PSMA1, ANKRD34B,
DDX39A, FGFR3, LAD1, KANSL1, MISP, ARFGEF1, RABEP1, TLE3, MARK2, MAP7D3, ACOT12, PHF3, DMWD, BRD1, FAM117B, UBE4B, CMYA5, CCSER2, LYST, TMEM214, MIIP, PLCE1, SHANK2, BCL7A, SAXO6,
PPP1R12B, SMARCAD1, CAPZA1, OSBPL6, ARHGAP32, WDCP, MID1, HERC4, GRAP2, EPHB2, TIAM1, CYLD, PRICKLE2, TIPE2, EGFR, TASOR, PPFIBP2, CACNA1S, FXN, OXR1, SYN1, THUMPD1, GLI2, PRDM2, DCBLD1,
SEC13, EVI5, ANKRD34A, ZNF609, KIDINS220, MYH8, SORBS2, FAM199X, DGKZ, PSD4, LNX1, RASA4, MYH7, TBC1D14, WNK4, GYPA, ARHGEF38, APBA3, PI4KA, TMEM184B, FAM110B, RTN3, CCDC69, CGN, ZNF462,
EOMES, CRYBG3, TP53BP2, SHROOM1, PSD3, RACGAP1, RBMXL1, AKAP10, TRAPPC14, CRTC3, CUX1, MPP1, RIPK2, C2CD5, TAB2, ARHGAP6, DCAF1, FHIP1B, KLC3, MAFF, DST, PITPNM3, HOMER3, EIF4G2, NOTCH2,
TTC28, IKZF1, HUWE1, GTF2F1, RASAL2, RPA2, INPP5F, BCL10, PBRM1, SSH1, ABCC2, ROBO4, DENND5A, LRRC8D, PIK3R1, MIA2, TRPM7, LRRC4C, KLHL11, SNX17, DRD3, BSN, RSF1, CNOT12, ARHGEF2,
TRAK1, ITSN2, ALDOA, PPP1R3D, DDX20, POM121C, TOR1AIP1, TP63, EEF1G, SCML4, REPS1, RFTN1, ZC3H3, PLS3, NUFIP2, TRAPPC12, DISP2, KIAA1671, IQGAP3, CDC42EP3, CCDC97, RRP1B, DOCK7, ELFN1, HIVEP1,
TESPA1, KIAA1217, GTF3C1, CRYAB, PARP8, KMT2A, KDM2B, DTL, NEK11, MFF, MS4A1, TBC1D25, RETREG3, IFT54, MTMR12, KCNK18, MIS18BP1, OSBPL9, KANK4, SBNO1, IRF2BPL, ABI1, TRIT1, ARHGAP29, CDR2,
MTFR1L, MKNK1, SNX33, PXK, ITSN1, KCNQ1, LSP1, KNSTRN, ESCO2, RIPK1, SMCHD1, RPH3A, MTSS1, SEMA6B, SAMD4B, PCDH7, SGSM1, MDC1, PPP2R5C, DAP3, FERMT3, ARHGAP23, CTAGE9, TAF15, SENP2,
STX6, NCOR1, PLEKHG4, PATJ, CBARP, PLEC, PPIP5K2, NIFK, ERBB2, SASH3, WDR37, SLC9A1, PIK3C2B, MYOM3, SLFN11, EHBP1, KCNMA1, ATP2B1, TJP1, MTCL2, DFFA, DNAJC7, SNAI1, RIN1, CEP170B,
ATP8A1, AATF, IQCE, ABI2, JAKMIP2, ARHGAP35, XIRP2, ZBTB21, SENP7, BIRC5, BRIP1, CDC25A, EDC3, DHX15, PABIR1, UBR5, RIF1, TRIM33, PDE4B, PFAS, FADD, DLGAP4, BCAS3, NADK, USP40,
CLEC2L, MID2, ZFP90, TP53BP1, TRERF1, ARHGAP28, TBC1D4, SHANK1, REPS2, SIRT1, GOLGA5, TRPV1, PDCD6IP, FOXO1, ZNF639, SH2D5, RCSD1, CAMSAP1, OSBPL5, TRAK2, AKAP13, NCOA7, CABLES1, CLVS2, EVL,
MSH2, GIT2, CAMKK1, FAM53B, PRKCB, GOLGB1, TNS3, IPCEF1, SSH2, NCKIPSD, SSH3, TLK1, ALDOC, BCR, MYO9A, WDFY3, ANKS1A, VPS13B, DMTN, KIFAP3, GAK, HPRT1, EP300, CCNY, NCOA5,
OBSCN, HNRNPA2B1, MEX3C, RFTN2, STAG2, GGT7, GIT1, HDAC4, E2F7, CERT1, SYN3, SSB, MTSS2, DUSP7, ETV1, SRGAP2, GRAMD1A, PTPN7, LIMCH1, SPG11, SCN8A, SLC6A15, DENND4A, SYTL1, LATS1,
NIN, SLC20A1, CTSD, DOCK6, CCDC125, UTP14A, TTK, GRIN2B, PEA15, SPECC1L, LSM14A, SKA3, RSBN1, MED24, PRMT5, SLC9A3, PNPLA7, RANBP1, RBM28, CTAGE6, EPB41, VPS13D, GEMIN2, ZBTB38, UNK,
PEX5L, DPH7, CTAGE15, PRXL2B, PSD2, MAP3K2, MINDY4, PLEKHG4B, MTMR4, KSR1, MAST4, TRAPPC10, ANKIB1, MYCBP2, USP6NL, ZDHHC5, TACSTD2, PRCC, MAP4K3, CDK14, LMOD1, SH2D3A, TJP2, CTAGE4, LATS2,
ULK1, FGF13, AGO2, LRRC20, IRS2, CDC25B, RIPK4, CTDP1, RUFY1, ARHGEF17, GARRE1, CEP112, IP6K1, GPBP1L1, ARID1A, NR2C1, ATP10B, RPL27A, HDAC9, SPR, TC2N, ARHGAP31, RHBDD1, CTTN, PRAM1,
PRR12, KDM3A, PKP2, SLC20A2, ASF1B, SPECC1, ERRFI1, ASXL2, TRIM65, AKAP12, HECTD1, RASD2, KNL1, MAP4K1, USP21, PPP1R12A, NTHL1, ITPRID2, DENND5B, AMOTL1, NAV2, MEF2D, SLC18B1, PCTP, SIPA1L1,
USP8, XIRP1, PRKCQ, DUSP9, CEP170, WWC3, AKAP1, C2CD3, IGHMBP2, USP34, KCNH2, POM121, MAP3K20, ZMYM4, FAM91A1, VAV3, DOT1L, TOPBP1, TNS1, PLEKHA1, MLLT10, CARMIL2, DLG1, NCKAP1L, TVP23B,
NEDD9, MLKL, TBC1D22A, PRAG1, AFTPH, SPATA31G1, MAPKAPK5, BMX, MAGI1, RASD1, PEX3, MCM8, SNTA1, TPX2, SYNE2, DLC1, CUEDC1, MTCL3, GPBP1, RASA4B, ALDH5A1, TJAP1, CECR2, LCK, KSR2,
MMP1, NHS, RPGR, TUT4, LYL1, SHANK3, MBP, SVIL, PPP2R5D, MYH13, RUNDC3A, ALDH1A1, PDE4A, UGP2, ARHGEF16, SUCO, THSD1, SRMS, GPSM2, TRIO, NOSIP, PLPP2, NAV1, TBC1D22B, STRADA,
OPTN, PLEKHA2, DENND4C, FASN, FGF2, SRRM2, CCDC88B, BICDL2, TMEM200A, PDE4D, NSRP1, SASH1, ZNF395, NGFR, KIF1C, ANLN, CEP250, CLIP1, TNFRSF11A, SKIC2, PHLPP2, UTP14C, EPB41L1, MTUS1, ABLIM3,
NOL8, HDAC5, MYH3, MAPKBP1, BICC1, SACK1G, LDLRAP1, BLTP2, SAMD4A, CHD6, GYS1, MYH6, CAPN1, SNRPA1, SHROOM3, VCP, GPATCH2, BAZ1B, TRPV5, NET1, MOCS3, TMC5, MATR3, PIGR, DOCK5,
EXOC7, DENND2B, WBP4, PLXNC1, PITPNM1, USP28, PROX1, HIVEP2, JAKMIP1, RPL15, DNMT3A, MPRIP, S1PR1, GRIN2A, BUB1B, EXOC2, KCNH7, MTA3, SAMSN1, CEP131, HEPACAM, ZBTB35, SEMA6A, TTC3, ATP1A1,
CTAGE8, SART1, ALDH1A3, MLIP, SYMPK, SHKBP1, KDM5C, ACACB, PRKN, RALBP1, CEBPE, SCEL, MSX2, BLTP3A, PHLPP1, FBP1, LRRK2, TBC1D1, TMEM102, TOB2, HIVEP3, ZNF84, KLC4, PLEKHG5, FYCO1,
GRK3, TICRR, PTPRA, INPP5E, NCOA2, KLC2, DMD, PFKFB3, ENAH, CTCF, PRKAR1B, GCLM, MAP3K3, DLG5, KIAA0930, PARD3B, SPEG, MAP3K9, VSIR, CDK5R1, PRKCA, ARHGAP18, TLR5, ATP5F1C, PRR5,
MVB12A, SERPINB1, TESK2, MAST2, NCOR2, PLEKHA5, PIK3R5, ARHGAP30, TEX2, PTPDC1, NAMPT, CAMKK2, PLEKHG3, BUD13, ALPK2, AHDC1, TSC1, PLRG1, SMTNL2, ZNF326, MACF1, APC, CDC25C, ARHGAP21, HNRNPA1,
PPFIBP1, SLC2A4, NKX3-1, ARHGAP27, FOXA1, CFTR, JPT1, KIF21B, KIAA1614, PRRG4, PPP4R4, TNFAIP3, FILIP1L, KIFC1, HECW1, COG3
